Kinase: CSNK1E.CK1E (casein kinase 1 epsilon)
Species: Homo sapiens
Database: PTMsigDB
Category: kinase substrate sites from in vitro kinase-to-phosphosite screens

Substrates and sites (94):
- PSMA3 (proteasome 20S subunit alpha 3): S243
- ST13 (ST13 Hsp70 interacting protein): S75; S76; S79
- P4HB (prolyl 4-hydroxylase subunit beta): S88
- SLK (STE20 like kinase): S446
- UBE4B (ubiquitination factor E4B): S118
- ABCF1 (ATP binding cassette subfamily F member 1): S595
- Q16637-4: S31
- STRAP (serine/threonine kinase receptor associated protein): S348; S351
- PRRC2C (proline rich coiled-coil 2C): S1246; S1248
- SLC7A5 (solute carrier family 7 member 5): S35
- USP10 (ubiquitin specific peptidase 10): S624
- RPLP0 (ribosomal protein lateral stalk subunit P0): S242
- KPNA4 (karyopherin subunit alpha 4): S60
- RPL4 (ribosomal protein L4): S55
- LASP1 (LIM and SH3 protein 1): T63; T68
- CLIC4 (CLIC family member 4): S245
- EEF1D (eukaryotic translation elongation factor 1 delta): S162
- ELAC2 (elaC ribonuclease Z 2): S215
- DCTN1 (dynactin subunit 1): S380
- CSE1L (chromosome segregation 1 like): S366
- NASP (nuclear autoantigenic sperm protein): S146
- NSUN2 (NOP2/Sun RNA methyltransferase 2): S689
- RBM39 (RNA binding motif protein 39): S314
- DAB2 (DAB adaptor protein 2): S193
- RCN2 (reticulocalbin 2): S146; T137
- LMO7 (LIM domain 7): S372; S375
- RPS28 (ribosomal protein S28): S61
- TCOF1 (treacle ribosome biogenesis factor 1): S85
- F5H8D7: S385; S387
- CAPZA1 (capping actin protein of muscle Z-line subunit alpha 1): S9
- PTMA (prothymosin alpha): T8; T13
- NAP1L4 (nucleosome assembly protein 1 like 4): S12
- PAK2 (p21 (RAC1) activated kinase 2): S2
- ATP5F1A (ATP synthase F1 subunit alpha): S53
- NUDC (nuclear distribution C, dynein complex regulator): S285
- VCP (valosin containing protein): S37
- C1QBP (complement C1q binding protein): S201; S205
- SETDB1 (SET domain bifurcated histone lysine methyltransferase 1): S134
- DIABLO (diablo IAP-binding mitochondrial protein): S177
- SAAL1 (serum amyloid A like 1): T63
- CPOX (coproporphyrinogen oxidase): S112
- RPSA (ribosomal protein SA): S75
- POLD1 (DNA polymerase delta 1, catalytic subunit): S60
- SEPTIN9 (septin 9): S83
- PWP1 (PWP1 homolog, endonuclein): S59
- CPS1 (carbamoyl-phosphate synthase 1): S863
- LEO1 (LEO1 component of Paf1/RNA polymerase II complex): S14
- ZC3H15 (zinc finger CCCH-type containing 15): S231
- YWHAQ (tyrosine 3-monooxygenase/tryptophan 5-monooxygenase activation protein theta): T30
- HNRNPF (heterogeneous nuclear ribonucleoprotein F): S107
- RIOK1 (RIO kinase 1): S21; S24
- GCSH (glycine cleavage system protein H): S160
- ESF1 (ESF1 nucleolar pre-rRNA processing protein): S79; S82
- H7BZJ3: S1
- RPS27A (ribosomal protein S27a): S57; T55
- TXLNG (taxilin gamma): S86
- PGK1 (phosphoglycerate kinase 1): S387
- PHLDB2 (pleckstrin homology like domain family B member 2): S493
- SLC1A5 (solute carrier family 1 member 5): S311
- EIF4EBP1 (eukaryotic translation initiation factor 4E binding protein 1): S112
- NME1 (NME/NM23 nucleoside diphosphate kinase 1): S120
- HDAC2 (histone deacetylase 2): S392
- PDIA4 (protein disulfide isomerase family A member 4): S468; S470
- PPP6R3 (protein phosphatase 6 regulatory subunit 3): S537
- CSNK1E (casein kinase 1 epsilon): S323
- FIP1L1 (factor interacting with PAPOLA and CPSF1): S70
- BTF3 (basic transcription factor 3): S201
- HSPH1 (heat shock protein family H (Hsp110) member 1): S811
- RPS11 (ribosomal protein S11): T6
- RIOK2 (RIO kinase 2): S332; S335
- RBM8A (RNA binding motif protein 8A): S24
- PLA2G4A (phospholipase A2 group IVA): S454
- TNPO1 (transportin 1): T327
- PLIN3 (perilipin 3): S93
- RANBP2 (RAN binding protein 2): S2493
- EIF3J (eukaryotic translation initiation factor 3 subunit J): S20
- CKB (creatine kinase B): S163
- TNFRSF10A (TNF receptor superfamily member 10a): S466
- NRDC (nardilysin convertase): S96
- NUCKS1 (nuclear casein kinase and cyclin dependent kinase substrate 1): S144
- EIF4G1 (eukaryotic translation initiation factor 4 gamma 1): S1023
- NUP98 (nucleoporin 98 and 96 precursor): S625
- SSRP1 (structure specific recognition protein 1): S444
- EIF3B (eukaryotic translation initiation factor 3 subunit B): S152; S164
- HSPA4 (heat shock protein family A (Hsp70) member 4): S415
- ANXA5 (annexin A5): S37
- CPSF2 (cleavage and polyadenylation specific factor 2): S423
- AFTPH (aftiphilin): S508
- LSM14A (LSM14A mRNA processing body assembly factor): S333
- YBX1 (Y-box binding protein 1): S174
- PDXDC1 (pyridoxal dependent decarboxylase domain containing 1): S627; S630; S631; S633; T629
- HYPK (huntingtin interacting protein K): S65
- GPN1 (GPN-loop GTPase 1): S338
- CALR (calreticulin): S195
